# CGCACUG

Organism: Mus musculus
Source: miEAA, miRBase Seed family mature

microRNAs (1):
- mmu-miR-106b-3p
